# Peptidase C1A C

Organism: Homo sapiens
Source: Enrichr library Pfam InterPro Domains
Set type: genes whose proteins contain a domain or belong to a family
Resource: ftp://ftp.ebi.ac.uk/pub/databases/interpro/

Genes (13):
CTSB CTSC CTSF CTSK CTSL CTSL3P CTSO CTSS CTSV CTSW CTSZ IPR000668 TINAGL1
